Organism: Saccharomyces cerevisiae S288C
Source: Saccharomyces Genome Database phenotype annotations

Genes whose perturbation gives this phenotype (1):
- CKA2 (casein kinase 2 catalytic subunit CKA2): null, homozygous diploid, intracellular chromium content significantly higher than wt at 16 hr PMID:27146641

Phenotype: chemical compound accumulation: increased (chromium trioxide)
Parent terms: is a chemical compound accumulation: increased
